Organism: Mus musculus
Source: Alliance of Genome Resources disease annotations
Evidence codes: IEA electronic annotation; TAS traceable author statement

Associated genes (1):
- Kif7 (kinesin family member 7): implicated, TAS (Kif7<b2b2254Clo>) | implicated via orthology, IEA based on KIF7 (Hsa)

Disease: acrocallosal syndrome
A syndrome that is an autosomal recessive disorder, which is characterized by corpus callosum agenesis, polydactyly, multiple dysmorphic features, motor and mental retardation.
Identifier: DOID:9250
Synonyms: ACLS; acrocallosal syndromes; acrocallosal syndrome, Schinzel type; hallux duplication, postaxial polydactyly, and absence of corpus callosum; Schinzel acrocallosal syndrome; Schinzel syndrome 1
Parent terms: is a digenic disease; is a syndrome; is a Agenesis of Corpus Callosum
